cellular response to tumor cell
Bos taurus, Gene Ontology annotations

Any process that results in a change in state or activity of a cell (in terms of movement, secretion, enzyme production, gene expression, etc.) as a result of a stimulus from a tumor cell.

Identifier: GO:0071228
Parent terms: is a response to tumor cell; is a cellular response to biotic stimulus
Aspect: biological process
Evidence codes: IEA electronic annotation

Genes annotated directly (2):
- NOTCH1 (notch receptor 1): involved in, IEA
- NOTCH2 (notch receptor 2): involved in, IEA
